GO term: cell surface receptor signaling pathway
Species: Aspergillus nidulans FGSC A4
Database: Gene Ontology annotations
Description: The series of molecular signals initiated by an extracellular ligand binding to a receptor located on the cell surface. The pathway ends with regulation of a downstream cellular process, e.g. transcription.
Identifier: GO:0007166
Synonyms: cell surface receptor linked signal transduction; cell surface receptor linked signaling pathway; cell surface receptor linked signalling pathway
Parent terms: is a signal transduction
Aspect: biological process
Evidence codes: IEA electronic annotation

Genes annotated directly (1):
- ANIA_08262 (protein gprH): involved in, IEA
